# PMC5765157-41525 2017 40 MOESM2 ESM.xlsx-ST12-Unnamed 1 KLF6

Organism: Homo sapiens
Source: Enrichr library Rummagene transcription factors
Set type: gene sets mined from supplementary tables of open-access papers
Resource: https://rummagene.com/

Genes (45):
TRPS1, ID3, ERBB4, XIRP2, HMCN1, TMEM132C, KRAS, PDZRN3, CTNND2, ZFHX4, FLT3, CXADR, CBFB, BRINP3, ADGRL3, DDX3X, FBXO11, ZFPM2, SOX11, FLRT2, BCL2, CSMD1, SACK1B, FBXW7, RYR2,
CSMD3, CREBBP, NRXN1, RHOA, COL11A1, MAP3K13, LAMA2, PIK3CA, SLITRK2, GRM1, LRFN5, TP53, H1-4, CDH10, FAT3, KMT2E, CDH6, VN1R4, SMARCA4, OTOP1

Study: PMC5765157
